Set: decreased susceptibility to induction of seizure by inducing agent
Species: Mus musculus (genes given as human orthologs)
Database: Harmonizome dataset MPO Gene-Phenotype Associations
Description: higher threshold to induction of seizure activity response by an agent that normally can induce uncontrolled electrical activity in the brain, producing a physical convulsion and/or minor change in physical behavior (Mammalian Phenotype Ontology, MP_0012348)
Link: http://www.informatics.jax.org/searches/Phat.cgi?id=MP:0012348
Set type: phenotype
Association: gene-phenotype associations from phenotyping studies of knockout mice
Measurement: association by various assays depending on phenotype

Genes (26):
AKAP5, CACNA1G, CHRNA5, CHRNB4, CKB, CLCN3, FGF22, GABRG2, GRIA3, GRIK2, GRIN1, GRM5, JUN, MAPK10, MAPT, NPY, P2RX6, PANX1, PPP1R9B, SCN8A, SEZ6, SLC4A10, SLC6A11, SLC7A8, TRIM3,
TRPC5
